Organism: Macaca mulatta
Source: Gene Ontology annotations
Aspect: biological process
Evidence codes: IEA electronic annotation

Genes annotated directly (1):
- VPS54 (VPS54 subunit of GARP complex): involved in, IEA

Further genes annotated to more specific terms (99):
ZC3H8, RPS14, ZBTB7A, LOC717517, FADD, DYRK3, ST6GALNAC1, XKR8, TSPO2, SIT1, KLF1, RACGAP1, ATP5IF1, HBA1, TUBA4A, DOCK10, CDK5RAP3, AHSP, SMIM1, LRRC19, CDIN1, DMTN, SLC25A38, NLRP6, HBQ1,
SOD1, EPO, GAPT, SIVA1, G6PD, MFHAS1, ZNHIT1, RCOR1, CCN3, IL6, KIT, HSPA9, ZFPM1, TAL1, CASP3, TMEM63B, NEMP1, MED1, SLC25A40, NXPE3, UBA5, CX3CR1, MIMS2, HMOX1, SELENOW,
HBE1, XIAP, SOX9, GPR183, FLVCR1, ANXA1, SLC1A5, HCLS1, KMT2E, TNFSF13B, TNFAIP3, UBAP2L, EPAS1, JAK2, BAP1, PACS1, HBM, NAPEPLD, MPIG6B, PLEK2, HBA, MYB, AIM2, FOXN1, HBG2,
KCNQ1, CEBPG, LYAR, UFL1, WDR37, F7FL02, IKZF1, ABCB10, CARD9, GATA1, NOTCH1, RIPK3, SH2B3, SLC15A4, F2R, MTHFD1, HBB, TRAF3IP2, TNFRSF13B, AMPD3, LPCAT3, HEATR3, NCKAP1L, FAS

GO term: homeostasis of number of cells
Any biological process involved in the maintenance of the steady-state number of cells within a population of cells.
Identifier: GO:0048872
Synonyms: cell population homeostasis; homeostasis of cell number
Parent terms: is a multicellular organismal-level homeostasis
Child terms with annotated genes: leukocyte homeostasis (24); myeloid cell homeostasis (65); intestinal stem cell homeostasis (4); homeostasis of number of cells within a tissue (6); host-mediated modulation of intestinal microbiota composition (6); hematopoietic stem cell homeostasis (4)
